Organism: Mus musculus
Source: Gene Ontology annotations
Aspect: molecular function
Evidence codes: EXP inferred from experiment; IBA biological aspect of ancestor; IDA direct assay; IEA electronic annotation; IMP mutant phenotype; ISO sequence orthology; ISS sequence or structural similarity

Genes annotated directly (12):
- Slc17a1: enables, ISS; ISO
- Slc17a2: enables, EXP PMID:25972451
- Slc17a3: enables, ISS
- Slc17a4: enables, ISS; ISO
- Slc17a6 (solute carrier family 17 (sodium-dependent inorganic phosphate cotransporter), member 6): enables, IDA PMID:33440152; ISO
- Slc17a7 (solute carrier family 17 (sodium-dependent inorganic phosphate cotransporter), member 7): enables, IDA PMID:29642010; IDA PMID:33440152; ISO; IEA
- Slc17a8 (solute carrier family 17 (sodium-dependent inorganic phosphate cotransporter), member 8): enables, ISS; IEA; ISO
- Slc20a1 (solute carrier family 20, member 1): enables, ISS; IBA; ISO; IEA
- Slc20a2 (solute carrier family 20, member 2): enables, IDA PMID:11003594; EXP PMID:23968976; IMP PMID:26822507; IMP PMID:30721528; 3 more
- Slc34a1: enables, IDA PMID:7478940; EXP PMID:8070635; IEA; ISS; 2 more
- Slc34a2: enables, IDA PMID:15701623; IDA PMID:15701624; IDA PMID:9826740; IEA; 2 more
- Slc34a3: enables, IDA PMID:12690469; IMP PMID:16113079; IEA; IBA; 1 more

GO term: sodium:phosphate symporter activity
Enables the transfer of a solute or solutes from one side of a membrane to the other according to the reaction: Na+(out) + phosphate(out) = Na+(in) + phosphate(in).
Identifier: GO:0005436
Synonyms: sodium/phosphate symporter activity
Parent terms: is a phosphate transmembrane transporter activity; is a solute:sodium symporter activity
Child terms with annotated genes: high-affinity phosphate:sodium symporter activity (1)
